Organism: Gallus gallus
Source: Gene Ontology annotations
Aspect: molecular function
Evidence codes: IEA electronic annotation

Genes annotated directly: enables, IEA (4):
FYN, NCSTN, PSEN1, SLC9A3R1

Further genes annotated to more specific terms (83):
- ERN1 (endoplasmic reticulum to nucleus signaling 1)
- GRAPL (GRB2 related adaptor protein like)
- VEGFD
- FGF8
- IL6R (interleukin 6 receptor)
- A0A8V0XH48
- PDGFD
- HBEGF
- SNX1 (sorting nexin 1)
- CRLF2 (cytokine receptor-like factor 2)
- IL12A (interleukin 12A)
- ITGB3 (integrin subunit beta 3)
- IL6 (interleukin 6)
- IL1RL2 (interleukin 1 receptor like 2)
- A0A8V1ADW6
- IL7 (interleukin 7)
- FRS2
- SDCBP (syndecan binding protein)
- PGF
- CCDC88A (coiled-coil domain containing 88A)
- VAV3 (vav 3 guanine nucleotide exchange factor)
- IL6ST (interleukin 6 signal transducer)
- GLMN (glomulin, FKBP associated protein)
- JAK2 (Janus kinase 2)
- FRS3
- EREG (epiregulin)
- FGF1
- BTC (betacellulin)
- GATA3 (GATA binding protein 3)
- PDGFRB
- FLRT2 (fibronectin leucine rich transmembrane protein 2)
- IRAK4 (interleukin 1 receptor associated kinase 4)
- FGF16
- SLA2 (Src like adaptor 2)
- KLB (klotho beta)
- LINGO1 (leucine rich repeat and Ig domain containing 1)
- AGR2 (anterior gradient 2, protein disulphide isomerase family member)
- KL (klotho)
- DAB2IP (DAB2 interacting protein)
- CNTF (ciliary neurotrophic factor)
- IL12B (interleukin 12B)
- RNF126 (ring finger protein 126)
- FGF22
- SNX4 (sorting nexin 4)
- IL1B (interleukin 1, beta)
- FGF10
- CDH5 (cadherin 5)
- VEGFA
- GDNF (glial cell derived neurotrophic factor)
- FGF19
- FER (fer (fps/fes related) tyrosine kinase)
- IL13 (interleukin 13)
- FGF6
- GREM1 (gremlin 1, DAN family BMP antagonist)
- ERAP1 (endoplasmic reticulum aminopeptidase 1)
- FLRT1 (fibronectin leucine rich transmembrane protein 1)
- FGF3
- VEGFC
- FGF20
- FGF23
- FGF4
- EGF
- IL12B2 (interleukin 12 beta 2)
- NRTN (neurturin)
- PDGFC
- ADAM17 (ADAM metallopeptidase domain 17)
- FGF2
- PIBF1 (progesterone immunomodulatory binding factor 1)
- IL4 (interleukin 4)
- IL5 (interleukin 5)
- FLRT3 (fibronectin leucine rich transmembrane protein 3)
- ERBB4 (erb-b2 receptor tyrosine kinase 4)
- GRB2
- PLSCR1 (phospholipid scramblase 1)
- EPGN (epithelial mitogen)
- CNOT9 (CCR4-NOT transcription complex subunit 9)
- TGFA
- RNF41 (ring finger protein 41)
- CSF3 (colony stimulating factor 3)
- SACK1B (scaffolding CK1 anchoring protein B)
- EFEMP1 (EGF containing fibulin like extracellular matrix protein 1)
- ARTN (artemin)
- FGF9

GO term: growth factor receptor binding
Binding to a growth factor receptor.
Identifier: GO:0070851
Parent terms: is a signaling receptor binding
Child terms with annotated genes: fibroblast growth factor receptor binding (21); granulocyte colony-stimulating factor receptor binding (1); interleukin-2 receptor binding (2); interleukin-3 receptor binding (1); interleukin-4 receptor binding (3); interleukin-5 receptor binding (2); interleukin-6 receptor binding (6); interleukin-7 receptor binding (1); interleukin-12 receptor binding (5); interleukin-1 receptor binding (2); epidermal growth factor receptor binding (22); platelet-derived growth factor receptor binding (5); hepatocyte growth factor receptor binding (1); vascular endothelial growth factor receptor binding (9); glial cell-derived neurotrophic factor receptor binding (3)
